# acetylglucosaminyltransferase activity (GO:0008375)

Organism: Caenorhabditis elegans
Source: WormEnrichr library GO Molecular Function AutoRIF Predicted zscore
Set type: genes predicted for the term from their co-expression with genes already linked to it

Genes (200):
frpr-5, nca-2, gpcp-2, ttc-37, plc-4, snx-13, W05F2.7, tbc-7, Y106G6G.2, trpp-8, npr-16, rpa-4, pgal-1, cnnm-3, F47B10.3, sri-29, cle-1, T05H10.8, vps-8, K02F2.5, mtm-1, frm-10, gcy-28, hmgr-1, F57C7.4,
gop-1, itr-1, unc-25, nlp-99, unc-16, pept-3, acr-2, bpl-1, del-1, gly-5, nspc-2, F44G4.7, madd-4, catp-7, phka-1, nspc-4, mans-2, ZC443.4, gsa-1, sphr-1, lron-4, nas-5, endu-1, ser-3, glr-1,
T19D12.6, F23D12.3, C13G3.1, scd-2, ZC132.9, T01C8.3, hir-1, C28H8.3, mec-18, inpp-1, lact-3, acr-12, iars-1, pde-4, unc-14, F46F11.1, cubn-1, daf-7, pdfr-1, C34F6.10, kin-29, fbxa-10, lgc-36, lurp-4, tyra-3,
gmps-1, degt-1, T23F2.2, gpr-158, lips-15, lim-9, npr-18, klp-4, rde-1, C53A5.13, kdin-1, clec-178, B0222.1, cyp-34A8, unc-79, fbxl-3, rbf-1, mec-10, abts-3, kcc-2, mtd-1, lgc-58, fut-8, K05F1.6, lron-5,
msa-1, unc-13, gcy-32, nspc-6, ncr-1, F14F9.6, nhr-158, srd-27, kcnl-3, slo-2, npr-10, egl-8, Y73F8A.5, ift-139, pgp-11, srp-6, pgp-3, pitp-1, xbx-9, cest-26, F28C1.3, Y92H12A.2, nhx-3, tmem-132, dct-6,
osm-1, cup-4, C26D10.6, gem-1, sesn-1, exp-2, C15C7.4, gpdh-3, tbc-18, unc-122, T21C9.6, dpf-2, M01F1.4, nmr-2, unc-38, ilcr-1, T28D6.5, mec-7, ttr-1, ipla-1, clh-2, cogc-6, ins-3, lgc-24, acy-1,
tig-2, tre-2, srz-47, F11F1.1, gbb-2, gcy-8, nhx-4, C06A12.3, plc-1, C03E10.3, frm-4, ins-30, gcy-12, klp-13, apt-9, mec-9, pamn-1, R05D3.12, acy-4, lron-6, osm-10, lgc-4, lgc-26, gcp-2.1, glna-1,
pmr-1, T27A10.2, pxn-1, cof-2, F13D2.1, K10C3.5, Y54E10A.11, mctp-1, catp-6, unc-104, cpna-5, snet-1, nlp-21, ctsa-1.1, cyp-33E2, C12D5.4, npr-28, pld-1, tom-1, mlk-1, xbp-1, F46B6.6, dgk-5, vars-1, tre-4
